Severe failure to thrive
Homo sapiens, DisGeNET, all sources

UMLS: C1855514
Class: Finding

Score 0.1 to 0.3 (14):
- ATP7A (ATPase copper transporting alpha)
- ERCC6 (ERCC excision repair 6, chromatin remodeling factor)
- GPC1 (glypican 1)
- INSR (insulin receptor)
- PEX6 (peroxisomal biogenesis factor 6)
- PEX7 (peroxisomal biogenesis factor 7)
- PGK1 (phosphoglycerate kinase 1)
- PRPS1 (phosphoribosyl pyrophosphate synthetase 1)
- FIG4 (FIG4 phosphoinositide 5-phosphatase)
- RTTN (rotatin)
- GMNN (geminin DNA replication inhibitor)
- VAC14 (VAC14 component of PIKFYVE complex)
- HYMAI (hydatidiform mole associated and imprinted)
- ZFP57 (ZFP57 zinc finger protein)
